Transcription factor: NR5A2 (nuclear receptor subfamily 5 group A member 2)
Species: Homo sapiens
Database: ChEA3 tissue library, liver
Content: genes co-expressed with the factor in samples of this tissue

Co-expressed genes (300):
SLC2A2, RALGPS2, A1CF, EPB41L4B, HOOK1, F13B, EDNRB, IQGAP2, C6, GYS2, MASP1, NADK2, AADAC, ARHGEF26, ABCA6, ALDH6A1, CYP2C9, LARP4, BCO2, CLPX, ENTPD5, PLSCR4, SUCLG2, CP, ACADSB,
MMUT, ALAS1, ABCA8, FMO5, PANK1, CPEB3, PROX1, AGTR1, SULT2A1, PUS10, NIPAL1, RP11-545J16.1, RNF152, MAT1A, ST3GAL6, SLC30A1, CFL2, MPDZ, PDE3B, HNMT, AGMO, KLF12, DMGDH, GC, TAPT1,
C8B, DUSP16, CFH, MYO1B, PLPP3, HSDL2, RUNDC3B, ECM2, SLCO1B1, BKGD, SLC38A4, SLC25A13, WWP1, ZCCHC2, KCTD3, FAM8A1, BCKDHB, SEPSECS, PAH, ACADM, PBLD, DPYD, FOXO1, MBL2, LPIN2,
SRD5A1, SORL1, KMO, SLC30A10, L3MBTL4, DBT, SOX5, CYP39A1, FNDC3A, ABCA9, CYP4V2, SOCS6, SLC10A5, PROS1, ADH1B, SLC35A3, ABCD3, RANBP3L, N4BP2L1, GAS2, VWA8, HNF4G, UTS2B, KNG1, ASPA,
LIN7A, MTND4P20, FGD4, SLC35D1, F9, NUGGC, CFHR2, SALL1, ADH6, CFHR5, OTC, EHHADH, LRRC2, CTSO, CDO1, SAR1B, PCCA, NR1H4, FMO4, ABCB11, HS3ST3B1, LPAL2, XDH, ACOX1, CYP3A43,
HAO1, PRRG4, BHMT2, PON3, UGP2, AASS, SERPINC1, PI4K2B, ALDH5A1, HLF, MTHFD1, TMT1A, XYLB, CD302, TMEM220, MMAA, SCML1, SLC41A2, SORBS2, CYP2C19, ENPEP, SLC22A25, BLNK, KCND3, CYP2C8,
LRP6, PON1, WDR72, KLKB1, ALB, CPB2, IYD, GPHN, AOX1, RNF180, COLEC10, CBR4, CYP3A5, SLC25A15, FAM110C, CYP2C58P, STYX, ACAT1, HSD17B4, AIG1, LEPR, NSUN6, ITIH2, TDO2, C2,
SLC22A10, SRD5A2, SCP2, CREBL2, SMIM14, PPARGC1A, CFHR1, AGL, TLCD4, IL1RAP, ST6GAL1, FMO3, GRAMD1C, CDC37L1, ACBD5, PIK3C2G, MTND4P19, SERINC5, HMGCS2, RP11-407N17.3, KLF11, SERPIND1, MTTP, DEPDC7, LARP1B,
TTPA, NDRG2, ALDOB, F5, RAPH1, HOMER2, GCLC, ARK2C, SERPINA10, NFIA, ITIH1, PLG, FYB2, DHTKD1, AQP9, RALGAPA2, F11, SERPINA6, SLC6A1, CIDEB, CYP2B6, MYO16, MICU3, ITCH, SEC62,
NHLRC3, FAM47E, HSD11B1, C8A, PTGR2, AFM, CEPT1, ARG1, DCUN1D4, GHR, TENM1, ARID4A, MTARC2, MAP3K2, CHN2, SLC7A2, C9orf72, TOM1L1, ABCA10, ALDH8A1, PIK3R1, APOL6, GLUD1, USF3, GATM,
TBCEL, TCAIM, ABHD18, GGCX, DPYS, ERO1B, ACSL1, ACAD11, GBP7, GBA3, TMEM170B, AKR1C6P, MIA3, C9, ABCG2, RIDA, CLDN12, NNT, SORBS1, PDSS2, HSD17B13, MRO, CYP2J2, MBNL2, ACADL,
GAREM1, TTC39C, ANGPTL1, SLC22A3, ARHGAP42, HGD, CYP4F3, LONP2, ABAT, RP4-608O15.3, RORA, SLC27A2, GCH1, C4BPB, SLC19A2, BAAT, GLYAT, PTP4A1, TP53INP1, SLC1A2, RP11-400G3.5, SERPINA11, KCTD9P4, SELENOP, SLC25A27
